GPR34 IDG GPCR ARCHS4 coexpression
Homo sapiens, Enrichr library ARCHS4 IDG Coexp

Set type: genes whose expression correlates most with the named gene across public RNA-seq samples
Resource: http://amp.pharm.mssm.edu/archs4

Genes (299):
RB1, SIGLEC9, IGSF6, LYVE1, NR4A2, RNASE6, TLR1, IFNA5, ITM2B, RP11-115D7.3, ADAP2, ADCY7, GAL3ST4, CPVL, POLR3F, IFIT2, TLR4, RP1-308E4.1, LACC1, RP11-423E7.1, IL10RA, DOCK10, CH25H, CD14, MAF,
SNX19, PIK3R1, CLC, BHLHE41, ENG, OGFRL1, CYFIP1, RP11-1018J11.1, AOAH, H1-6, IFNA4, NLRC4, DPYD, VASH1, MS4A7, PLCB2, MGAT1, CC2D2B, ALOX5AP, CSF2RA, CEBPA, FUCA1, SLC43A2, PIK3R5, CCL3L3,
FKBP15, TYROBP, CYP27A1, GPR183, CTD-2102P23.1, FCGR3A, RNF13, ARHGAP31, GAA, AP000593.6, ZNF438, MS4A6A, SCIN, DENND3, RP11-438J1.1, A2M, RHBDF2, C3, TFEC, CD163L1, IFNGR2, SAMHD1, PTAFR, OTUD1, CTSB,
CD86, NPL, ADGRE4P, PDGFB, CD180, TREM2, KLHDC10, HMOX1, CCL2, FOLR2, RP11-403I13.9, OLR1, CX3CR1, IFNA22P, RGL1, RANBP9, ASAH1, FCER1G, PABIR2, IFNA14, IBSP, TMEM86A, KIAA0930, RAB7B, IFNA2,
C1QC, P2RY6, P2RY13, ECM2, B3GNT5, PSAP, SNRNP48, HLA-DMB, AP1B1, MYO9B, DUSP6, ITGAM, CH507-9B2.1, P2RY12, VSIG4, ABHD12, BMP2K, SEMA6B, TPP1, FMNL3, IFNA1, NMRK1, KCTD12, TLR7, MFSD1,
OSBPL11, IRF5, CYBB, IFNW1, VAC14, NPC2, CD83, C1QA, PEAK3, TMEM87B, ADORA3, PLA2G7, FPR3, SLC15A3, EVI2A, TBXAS1, CD4, IL3RA, SLC8B1, GRN, PILRA, SLC9A9, THBD, LAIR1, TM6SF1,
NRROS, TMEM51, C3AR1, DNAAF11, LAPTM5, TLR2, RPL7P17, LY86, SNX14, SLC2A5, GCH1, FTL, NAIP, NPM1P25, HNMT, PRKCD, KLF4, SLC37A2, TIGAR, SLC36A1, PLEKHO2, MPEG1, MKNK1, C5AR1, RENBP,
IFNB1, SAMD9L, GNB4, SEPTIN7P1, LY96, IL13RA1, RNASE1, RAB43P1, RGS1, AIF1, CASS4, LPAR6, TLR10, C1QB, RP11-318A15.7, H3-7, NINJ1, ZNF350, NKAPL, WASF4P, RABEP1, MSR1, IFNA7, LGALS9, RHOB,
PLXDC2, DOCK4, SLAMF8, EMILIN2, LIPA, SUMO4, FCGRT, IFNA6, HMGB1P21, GPR84, CCR1, IFNA13, GPNMB, IFNA8, IFI30, SRGAP2, ADAM28, SNAI1, LGMN, MERTK, RP11-302M6.4, CTSZ, ZNF615, TNFSF13, ABCC13,
CREG1, IFNA16, CD68, FAM177B, CD163, IFNE, ADPRH, GPX1, SLCO2B1, STAB1, FGD2, CHI3L2, ZFP36L1, LHFPL2, NR4A3, MAN2B1, FLVCR2, HAVCR2, FCGR1A, H3-3B, IFNA17, FCGBP, CSF1R, NAGA, ELAC1,
TRPM2, RAB3IL1, CTSD, SIGLEC8, CXCL16, RP11-401N16.2, OSM, ACP5, IFNA10, SH3TC1, IFNL1, LILRB5, ADRB2, GNS, ZNF595, PALD1, NCKAP1L, SIGLEC1, SIRPA, CAPG, KCNJ5-AS1, FAM20C, FCGR1CP, MEF2A, SFMBT2,
FCGR1BP, CD84, DNAJA4, MAFB, NFKB1, CTSL, ITPR2, IFNGR1, SH3BGRL, KCNK13, MS4A4A, RNASET2, HEXB, DNAJB6, IL1A, RAB31, HDC, LILRB4, SPP1, IFNA21, TMX3, CMKLR1, ABI1, GM2A
